Organism: Schizosaccharomyces pombe
Source: PomBase single-locus phenotype annotations

Genes whose perturbation gives this phenotype (15):
- atg5 (autophagy-associated protein Atg5): atg5delta (deletion, Western blot assay) PMID:19778961
- atg12 (autophagy-associated ubiquitin-like modifier Atg12): atg12delta (deletion, Western blot assay) PMID:19778961
- atg1 (autophagy serine/threonine protein kinase Atg1): atg1delta (deletion, Western blot assay) PMID:39705284; atg1delta (deletion, Western blot assay) PMID:19778961; atg1delta (deletion, Other) PMID:17295836; 2 more
- atg7 (activating enzyme Atg7p): atg7-m1 (partial_amino_acid_deletion, Not assayed or wild type, reporter gene assay) PMID:26696398; atg7delta (deletion, Western blot assay) PMID:19778961
- atg1803 (WD repeat-containing protein Atg1803): atg1803delta (deletion, Western blot assay) PMID:19778961
- atg4 (Atg8 deconjugator Atg4): atg4delta (deletion, Western blot assay) PMID:19778961
- atg3 (autophagy-associated protein Atg3): atg3delta (deletion, Western blot assay) PMID:19778961
- isp6 (vacuolar serine protease Isp6): isp6delta (deletion, Other) PMID:17295836
- atg13 (autophagy-associated protein kinase regulatory subunit Atg13): atg13delta (deletion, Western blot assay) PMID:19778961; atg13delta (deletion, Other) PMID:17295836
- atg15 (autophagy-associated lipase Atg15): atg15delta (deletion, Western blot assay) PMID:19778961
- atg1801 (WD repeat-containing protein Atg1801): atg1801delta (deletion, Western blot assay) PMID:19778961
- atg1802 (phosphatidylinositol-3,5-bisphosphate binding protein Atg1802): atg1802delta (deletion, Western blot assay) PMID:19778961
- atg14 (protein Atg14): atg14-22 (partial_amino_acid_deletion, Not assayed or wild type, reporter gene assay) PMID:26696398
- atg9 (autophagy-associated protein Atg9): atg9delta (deletion, Western blot assay) PMID:19778961
- atg2 (autophagy-associated protein Atg2): atg2delta (deletion, Western blot assay) PMID:19778961

Phenotype: abnormal macroautophagy during nitrogen starvation
A cellular process phenotype in which macroautophagy is abnormal when the cell is subject to nitrogen starvation. Macroautophagy is the major pathway by which cells digest parts of their own cytoplasm.
Identifier: FYPO:0004670
Synonyms: abnormal macroautophagy during cellular response to nitrogen starvation; abnormal macroautophagy during nitrogen depletion; abnormal macroautophagy during nitrogen deprivation
Parent terms: is a abnormal macroautophagy
